Disease: neuronal ceroid lipofuscinosis 8
Species: Homo sapiens
Database: Rat Genome Database disease ontology annotations
Description: A neuronal ceroid lipofuscinosis that is characterized by a late infantile onset of symptoms (seizures or motor impairment followed by mental regression, myoclonus, speech impairment, loss of vision, and personality disorders) and a mixed combination of 'granular,' 'curvilinear,' and 'fingerprint' profile lipopigment patterns and has material basis in homozygous or compound heterozygous mutation in the CLN8 gene on chromosome 8p23.
Identifier: DOID:0110723
Synonyms: CLN8
Parent terms: is a autosomal recessive disease; is a neuronal ceroid lipofuscinosis
Evidence codes: EXP inferred from experiment; IAGP association of genotype and phenotype; ISS sequence or structural similarity

Genes annotated directly (1):
- CLN8 (CLN8 transmembrane ER and ERGIC protein): EXP from CTD; IAGP from ClinVar; IAGP from OMIM; 15 more
